Relations of Homo sapiens IKBIP in curated interaction databases, through Pathway Commons

IKBIP interacts with ABI1 (IntAct/BioGRID) [PMID 28514442]; ABI2 (IntAct/BioGRID) [PMID 28514442]; AGGF1 (IntAct/BioGRID) [PMID 28514442]; ALX3 (IntAct/BioGRID) [PMID 28514442, 33961781]; ANGPT4 (BioGRID) [PMID 33961781]; ANTXR2 (IntAct/BioGRID) [PMID 28514442]; AP2S1 (IntAct/BioGRID) [PMID 28514442]; APP (BioGRID) [PMID 21832049]; ARRDC3 (IntAct/BioGRID) [PMID 28514442]; ATG16L1 (IntAct/BioGRID) [PMID 28514442]; ATG16L2 (IntAct/BioGRID) [PMID 30021884]; ATG5 (IntAct/BioGRID) [PMID 28514442]; ATP2A1 (BioGRID) [PMID 34079125]; ATP6V0D1 (IntAct/BioGRID) [PMID 28514442]; BAP1 (BioGRID) [PMID 32509391]; BBLN (IntAct/BioGRID) [PMID 25416956]; BIRC8 (BioGRID) [PMID 33961781]; BLOC1S1 (IntAct/BioGRID) [PMID 28514442]; BLOC1S2 (IntAct/BioGRID) [PMID 28514442]; BORCS5 (IntAct/BioGRID) [PMID 28514442]; BORCS7 (IntAct/BioGRID) [PMID 28514442]; BRD7 (BioGRID) [PMID 30940648]; BTNL2 (BioGRID) [PMID 33961781]; CA9 (BioGRID) [PMID 28692057]; CALR3 (BioGRID) [PMID 31056421, 34079125].
IKBIP interacts with CALU (BioGRID) [PMID 34079125]; CANX (BioGRID) [PMID 35271311]; CCDC47 (BioGRID) [PMID 35271311]; CDK4 (BioGRID) [PMID 36244542]; CDK5RAP2 (IntAct/BioGRID) [PMID 28514442]; CERS6 (BioGRID) [PMID 33961781]; CGAS (BioGRID) [PMID 30471916]; CLEC11A (IntAct/BioGRID) [PMID 26186194, 28514442, 33961781]; CLEC12A (IntAct/BioGRID) [PMID 26186194, 28514442]; CMTM3 (IntAct/BioGRID) [PMID 32296183]; COLEC12 (IntAct/BioGRID) [PMID 28514442, 33961781]; COMMD8 (BioGRID) [PMID 33961781]; CTSS (BioGRID) [PMID 34709727]; CYFIP1 (IntAct/BioGRID) [PMID 28514442]; CYFIP2 (IntAct/BioGRID) [PMID 28514442]; DIABLO (BioGRID) [PMID 35941108]; DISC1 (IntAct/BioGRID) [PMID 29961565]; DNAJB11 (BioGRID) [PMID 33957083]; DNAJB9 (BioGRID) [PMID 33957083]; DNAJC10 (BioGRID) [PMID 33957083]; DNAJC3 (BioGRID) [PMID 33957083]; DNAJC30 (BioGRID) [PMID 33957083]; DNM2 (BioGRID) [PMID 33961781]; DUSP22 (IntAct/BioGRID) [PMID 28514442]; DYRK1A (BioGRID) [PMID 30979931].
IKBIP interacts with ELAVL1 (BioGRID) [PMID 19322201]; ENG (IntAct/BioGRID) [PMID 31540324]; ERCC6 (IntAct/BioGRID) [PMID 30021884]; ESCO2 (BioGRID) [PMID 33961781]; EXOC1 (IntAct/BioGRID) [PMID 28514442]; EXOC4 (IntAct/BioGRID) [PMID 28514442]; EXTL3 (BioGRID) [PMID 33961781]; EZH2 (BioGRID) [PMID 27634302]; FADS3 (IntAct/BioGRID) [PMID 28514442]; FAM20C (BioGRID) [PMID 32149426]; FBXO28 (IntAct/BioGRID) [PMID 28514442, 33961781]; FBXO6 (BioGRID) [PMID 22268729]; FHOD3 (IntAct/BioGRID) [PMID 30021884]; FIBIN (BioGRID) [PMID 33961781]; FLNA (BioGRID) [PMID 22939629]; FOXI2 (BioGRID) [PMID 25609649]; GPM6A (IntAct/BioGRID) [PMID 26186194, 28514442]; GPR25 (IntAct/BioGRID) [PMID 32296183]; H2BC1 (BioGRID) [PMID 33961781]; H4C1 (BioGRID) [PMID 30804502]; H4C11 (BioGRID) [PMID 30804502]; H4C12 (BioGRID) [PMID 30804502]; H4C13 (BioGRID) [PMID 30804502]; H4C14 (BioGRID) [PMID 30804502]; H4C15 (BioGRID) [PMID 30804502].
IKBIP interacts with H4C16 (BioGRID) [PMID 30804502]; H4C2 (BioGRID) [PMID 30804502]; H4C3 (BioGRID) [PMID 30804502]; H4C4 (BioGRID) [PMID 30804502]; H4C5 (BioGRID) [PMID 30804502]; H4C6 (BioGRID) [PMID 30804502]; H4C8 (BioGRID) [PMID 30804502]; H4C9 (BioGRID) [PMID 30804502]; HNRNPH1 (BioGRID) [PMID 22939629]; HSF2BP (BioGRID) [PMID 33961781]; HSPA5 (BioGRID) [PMID 33957083]; HSPA8 (BioGRID) [PMID 32687490]; HYPK (BioGRID) [PMID 23272104]; IFITM5 (BioGRID) [PMID 33961781]; IFT57 (BioGRID) [PMID 33961781]; ITFG1 (BioGRID) [PMID 25437307]; ITIH3 (BioGRID) [PMID 33961781]; JUN (IntAct) [PMID 25609649]; KDM1A (IntAct/BioGRID) [PMID 23455924]; KIF14 (BioGRID) [PMID 31586073]; KIF3A (BioGRID) [PMID 33961781]; KRT15 (IntAct/BioGRID) [PMID 25416956]; L3MBTL2 (BioGRID) [PMID 33961781]; LAMB1 (BioGRID) [PMID 33961781]; LAMB3 (BioGRID) [PMID 33961781].
IKBIP interacts with LAMC2 (BioGRID) [PMID 33961781]; LCA5L (IntAct/BioGRID) [PMID 32296183]; LRRC59 (BioGRID) [PMID 34079125]; MAB21L2 (BioGRID) [PMID 33961781]; MINDY2 (BioGRID) [PMID 26186194]; MORF4L1 (BioGRID) [PMID 33961781]; MSR1 (IntAct/BioGRID) [PMID 28514442, 33961781]; MYOG (IntAct/BioGRID) [PMID 25416956, 31515488, 32296183]; NCKAP1 (IntAct/BioGRID) [PMID 28514442]; NDUFB6 (BioGRID) [PMID 22939629]; NF2 (BioGRID) [PMID 26549023]; NOD2 (BioGRID) [PMID 27812135]; NUDCD2 (BioGRID) [PMID 32665550]; NUP62 (IntAct/BioGRID) [PMID 25416956]; OGT (BioGRID) [PMID 32994395]; OTULINL (BioGRID) [PMID 31056421]; OXA1L (BioGRID) [PMID 22939629]; P3H1 (BioGRID) [PMID 33961781]; PAWR (IntAct/BioGRID) [PMID 28514442]; PCDH9 (IntAct/BioGRID) [PMID 27173435]; PCNT (IntAct/BioGRID) [PMID 28514442]; PDCD6 (BioGRID) [PMID 22939629]; PDGFRL (BioGRID) [PMID 33961781]; PDIA4 (BioGRID) [PMID 34079125]; PLEKHG6 (IntAct/BioGRID) [PMID 28514442].
IKBIP interacts with PPP1R10 (BioGRID) [PMID 33961781]; PSMC5 (IntAct/BioGRID) [PMID 28514442]; RAF1 (BioGRID) [PMID 36244648]; RAN (IntAct/BioGRID) [PMID 28514442]; RANBP6 (BioGRID) [PMID 33961781]; RB1CC1 (BioGRID) [PMID 34226595]; RPN1 (BioGRID) [PMID 34079125]; RPN2 (BioGRID) [PMID 36168628]; RPUSD4 (BioGRID) [PMID 22939629]; SCARA3 (IntAct/BioGRID) [PMID 26186194, 28514442]; SCYL1 (BioGRID) [PMID 33961781]; SEC61B (BioGRID) [PMID 34079125]; SEC62 (BioGRID) [PMID 34079125]; SERPINB9 (BioGRID) [PMID 33961781]; SFXN2 (BioGRID) [PMID 22939629]; SMARCD1 (IntAct/BioGRID) [PMID 32296183]; SNAPIN (IntAct/BioGRID) [PMID 28514442, 32296183]; SNX2 (BioGRID) [PMID 35271311]; SPINK2 (IntAct/BioGRID) [PMID 28514442]; SPMAP2 (BioGRID) [PMID 33961781]; SRSF5 (BioGRID) [PMID 22939629]; ST7 (BioGRID) [PMID 29395067]; STAG3L4 (BioGRID) [PMID 33961781]; STAM (BioGRID) [PMID 33961781]; SYNCRIP (BioGRID) [PMID 22939629].
IKBIP interacts with SYNE3 (BioGRID) [PMID 34079125]; TCTN1 (IntAct/BioGRID) [PMID 26638075]; TCTN2 (IntAct/BioGRID) [PMID 26638075]; TCTN3 (IntAct/BioGRID) [PMID 26638075]; TFIP11 (IntAct/BioGRID) [PMID 25416956]; TGOLN2 (BioGRID) [PMID 35696571]; TMED4 (BioGRID) [PMID 22939629]; TMEM106B (BioGRID) [PMID 33545068]; TNIP1 (IntAct/BioGRID) [PMID 28514442]; TPM1 (BioGRID) [PMID 33961781]; TPM3 (BioGRID) [PMID 21516116, 25416956]; TRAF7 (IntAct/BioGRID) [PMID 28514442]; TRIM67 (BioGRID) [PMID 36215168]; TTC29 (IntAct/BioGRID) [PMID 26186194, 28514442]; TXLNB (BioGRID) [PMID 33961781]; VAPA (BioGRID) [PMID 34079125, 35271311]; VCL (BIND) [PMID 15163412]; VIRMA (BioGRID) [PMID 29507755]; VPS52 (IntAct/BioGRID) [PMID 28514442]; VPS54 (IntAct/BioGRID) [PMID 30021884]; WASHC3 (IntAct/BioGRID) [PMID 28514442, 32296183]; ZNF383 (BioGRID) [PMID 33961781]; ZNF598 (BioGRID) [PMID 28685749]; ZRANB1 (BioGRID) [PMID 35944360].